Organism: Homo sapiens
Source: Enrichr library PFOCR Pathways 2023
Set type: genes read from a pathway figure of a published paper
Resource: https://pfocr.wikipathways.org/

Genes (22):
ADM2, ALCAM, ASIC3, CD34, CLSTN2, EPHA4, LAMB1, MAPK11, NR5A2, NXN, OTUB2, PGF, PSAT1, SESN2, SHISA2, STAP2, STC2, SYN2, TNFRSF25, TRIM72, USP13, WNT9A

Gene list: PMC7210457 F5
Study: PMC7210457
